# NONMMUG020981

Organism: Mus musculus
Source: miEAA, NPInter mature

microRNAs (3):
- mmu-miR-490-3p
- mmu-miR-31-5p
- mmu-miR-708-5p
